# ICD10:H54

Organism: Homo sapiens
Source: DISEASES (Jensen lab), knowledge channel; confidence from 1 to 5

Genes annotated directly: confidence 5, MedlinePlus (9):
CNGA3 OPN1MW GNAT2 OPN1LW PDE6C CNGB3 ATF6 OPN1SW PDE6H
